Macrophage, Lymph node
Mus musculus, CellMarker 2.0

Cell Ontology: CL:0000235
Papers: Molecular and cellular profiling of acute responses to total body radiation exposure in ovariectomized female cynomolgus macaques. International journal of radiation biology 2015 (PMID 25786585)
Tissue: Lymph node
Condition: normal

Marker genes (1):
- Cd68 (CD68 antigen): experiment (PMID 25786585)
